TNK2 (tyrosine kinase non receptor 2)
Homo sapiens, KEA3, PIPs library

Content: binding partners predicted by PIPs

Interacting proteins (6):
PECAM1 MATK LCP2 WAS WIPF1 RIN1
